microRNA set: lateral geniculate nucleus development (GO:0021771)
Species: Homo sapiens
Database: miEAA, GO Annotations indirect mature

microRNAs (13):
hsa-miR-1291, hsa-miR-6731-5p, hsa-miR-6791-5p, hsa-miR-4292, hsa-miR-8085, hsa-miR-30c-1-3p, hsa-miR-30c-2-3p, hsa-miR-6878-5p, hsa-miR-6873-5p, hsa-miR-3192-5p, hsa-miR-6775-3p, hsa-miR-6788-5p, hsa-miR-514b-5p
